CBX2 (chromobox 2)
Homo sapiens, ChEA3 tissue library, other lower GI

Content: genes co-expressed with the factor in samples of this tissue

Co-expressed genes (300):
NYNRIN, EIF3L, NONO, TUBB, DCAF7, MCM2, SNRNP200, USP22, PRRC2B, NEO1, PLAGL2, MYH10, PRRC2A, COL27A1, AGRN, ARID1A, PRPF8, OBSCN, CUL7, EEF2, PABPC1, DDB1, TNS3, GANAB, HNRNPA1,
CRKL, NCAPD2, BCL9, ACTG1, LARP1, ARHGAP35, CHTF8, CELF3, PBX2, CAD, RAI1, ENC1, IGF2BP1, GCN1, PI4KA, FBN3, ANKS6, PRDM11, TTYH3, RPL4, TUBB2B, RCOR2, VSTM2B, ZC3H7B, OR13E1P,
HIC2, CCAR2, POFUT1, CHST13, TTYH2, CACNA2D2, MCM4, TM9SF4, NINL, SF3A1, ARID3A, RPL3, KMT2D, HCFC1, SHISA7, EEF1G, FGFR3, HNRNPL, PJA1, KDM5C, LDB1, SMARCD1, PNMA3, EIF4G1, PLCG1,
ALDH18A1, NOL4, ADD1, DNMT3A, LMNB2, FKBP9, NSD2, FAM168B, PARP1, SAP130, MAML1, SREBF2, RTL6, ARAP3, GRIK4, SPTAN1, MAMDC4, ASXL1, GSE1, RTL9, MEGF8, RCC2, RBM15B, CYP2W1, RUSF1,
RIMS4, PIP4K2B, DCHS1, RIMS3, CKAP5, POM121, TATDN2, KDM3B, VANGL2, COL16A1, RET, KDM1A, CASC3, PHF19, EPHB4, IPO5, CHD3, TSPYL1, ZNF384, ARHGEF40, NUP188, GYG2, TGIF2, SEC24C, NCOA5,
MVB12B, CELSR3, SF3B3, UBA1, MYT1, HSP90AB1, CYFIP1, SRCAP, MEST, H6PD, MKI67, ADGRB2, ZFTA, THRB, ILF3, NCAM1, ST6GAL1, ATXN2L, CTDSP2, NYAP1, ADGRA2, C3orf22, DIDO1, ARHGEF17, HDLBP,
CTD-2287O16.1, KIF1A, DCAF5, FOXM1, CPSF7, APH1A, ADAR, CAMKV, MRPS27, NDST1, IGF2BP3, EEF1A1P5, KHSRP, PTPRS, IQGAP3, RPA1, KCTD15, KB-1269D1.8, SCPEP1, GNPDA1, PYGO2, SUPT6H, BCOR, SNRPEP2, GPC3,
PPIAP22, PARP1P1, PLPPR3, MYO7A, CAMSAP1, MYOM3, P2RX1, MAP4, CTCF, PVR, MED12, TIMELESS, TRIM71, TUBA1A, ANKRD52, DRP2, SSTR3, POLR2A, AC060834.2, COPA, PIK3R2, FOXP4, KANK4, PTDSS1, WDR6,
QRICH1, IGDCC4, MTCL1, DAG1, ODC1, FZD1, TCF20, TFDP1, FOXA1, RP11-570P14.1, TRRAP, ARHGEF11, ABL1, SUSD1, QARS, TAGLN3, RP1-241P17.4, LLGL1, RPLP0, DCAF12, CACNA1E, SKI, MEIS3P2, MAU2, M6PR,
C19orf84, HNRNPUL2-BSCL2, MCM3, PHOX2B, EP300, PIEZO2, RAVER1, VCP, NIPSNAP1, SSRP1, PHF2, CNOT12, EP400, KLHDC8A, ERLIN1, DDX23, ZNF687, LRIG1, RBBP7, FLRT3, ZMYM3, IGF2R, TSC22D1, FGFR4, RPL23AP42,
GNB1, POLR1A, PFAS, DVL2, DDAH1, NCSTN, ALDH1B1, CEBPA, SH3BP4, BOD1, EGF, MIEF1, CREBBP, FMNL3, BRPF3, ZNF609, DHX9, PSD2, CASKIN1, HPN, GPR107, CASK, STARD7, NUMA1, ZBTB40,
ACTL6B, NECTIN1, CHD4, IGSF1, MLLT1, MACROH2A1, EXT2, QSOX2, ITM2C, C2orf72, OSBP2, RP11-572P18.1, ZBTB4, SLC35E2B, ATXN7L3B, VPS39, NOL4L, GNS, FZD7, UBFD1, AGT, TNRC18, PTPRF, ELF4, TP53BP2
